# calcium channel modulator hypersensitive

Organism: Caenorhabditis elegans
Source: WormBase phenotype annotations

Animals respond to a calcium channel modulator at a lower concentration or a shorter exposure compared to control animals.

Genes whose perturbation gives this phenotype (1):
- unc-36 (Voltage-dependent calcium channel unc-36): (allele) WB:WBVar00143063; (allele) WB:WBVar00143195

Identifier: WBPhenotype:0000559
Parent terms: is a drug hypersensitive; is a calcium channel modulator response variant
